Organism: Homo sapiens
Source: Harmonizome dataset CTD Gene-Chemical Interactions
Set type: chemical
Association: gene-chemical associations by manual literature curation
Measurement: association by literature curation

Genes (16):
- ABCB1 (ATP binding cassette subfamily B member 1)
- ALPL (alkaline phosphatase, biomineralization associated)
- BAX (BCL2 associated X, apoptosis regulator)
- BCL2 (BCL2 apoptosis regulator)
- CASP3 (caspase 3)
- CAT (catalase)
- ENO2 (enolase 2)
- MAP2 (microtubule associated protein 2)
- NOG (noggin)
- PRKAR2B (protein kinase cAMP-dependent type II regulatory subunit beta)
- RUNX2 (RUNX family transcription factor 2)
- SMAD1 (SMAD family member 1)
- SMAD5 (SMAD family member 5)
- SMAD9 (SMAD family member 9)
- SOD2 (superoxide dismutase 2)
- TUBB3 (tubulin beta 3 class III)

Gene set: rhodioloside
Link: http://ctdbase.org/detail.go?type=chem&acc=C009172
